PMC9473489-CTM2-12-e990-s010.xlsx-five Down DEGs list-Unnamed 9
Homo sapiens, Enrichr library Rummagene signatures

Study: PMC9473489
Set type: gene sets mined from supplementary tables of open-access papers
Resource: https://rummagene.com/

Labelled down (47):
- GTSE1 (G2 and S-phase expressed 1)
- MPL (MPL proto-oncogene, thrombopoietin receptor)
- RPS6KA2 (ribosomal protein S6 kinase A2)
- RP1L1 (RP1 like 1)
- SLC28A3 (solute carrier family 28 member 3)
- OBSCN (obscurin, cytoskeletal calmodulin and titin-interacting RhoGEF)
- SDK1 (sidekick cell adhesion molecule 1)
- DDX11 (DEAD/H-box helicase 11)
- MPO (myeloperoxidase)
- FBN1 (fibrillin 1)
- MCM2 (minichromosome maintenance complex component 2)
- DDX12P (DEAD/H-box helicase 12, pseudogene)
- IQGAP3 (IQ motif containing GTPase activating protein 3)
- ITGA9 (integrin subunit alpha 9)
- CD248 (CD248 molecule)
- EGR1 (early growth response 1)
- TNXB (tenascin XB)
- BCL2L15 (BCL2 like 15)
- H1-0 (H1.0 linker histone)
- PLK1 (polo like kinase 1)
- TWIST2 (twist family bHLH transcription factor 2)
- NPTXR (neuronal pentraxin receptor)
- SV2A (synaptic vesicle glycoprotein 2A)
- CD24 (CD24 molecule)
- CEACAM21 (CEA cell adhesion molecule 21)
- PTPRF (protein tyrosine phosphatase receptor type F)
- ERG (ETS transcription factor ERG)
- ZNF471 (zinc finger protein 471)
- CAVIN1 (caveolae associated protein 1)
- FOXM1 (forkhead box M1)
- PRRT4 (proline rich transmembrane protein 4)
- ADGRA2 (adhesion G protein-coupled receptor A2)
- TNXA (tenascin XA (pseudogene))
- PLXNA4 (plexin A4)
- DOC2B (double C2 domain beta)
- TMEM191C (transmembrane protein 191C)
- TMEM191B (transmembrane protein 191B)
- CEBPE (CCAAT enhancer binding protein epsilon)
- LPO (lactoperoxidase)
- DDX11L8 (DEAD/H-box helicase 11 like 8 (pseudogene))
- SCD (stearoyl-CoA desaturase)
- LCN2 (lipocalin 2)
- RNF217 (ring finger protein 217)
- FBXW8 (F-box and WD repeat domain containing 8)
- ANKRD61 (ankyrin repeat domain 61)
- MKI67 (marker of proliferation Ki-67)
- LTF (lactotransferrin)
